UPCI-SCC-040
Homo sapiens, Enrichr library DepMap CRISPR GeneDependency CellLines 2023

Set type: genes whose CRISPR knockout reduces the fitness of a cancer cell line
Resource: https://depmap.org/

Genes (394):
SAP130, DDA1, ADAT2, TRMT61A, MRPL9, HNRNPA1, ZNF91, PRAMEF20, NDUFA3, GATC, XRCC2, TBC1D10C, BRAT1, KRABD5, MSL1, NARS2, DNAJB6, OR4C46, UQCR10, COQ5, WAC, TP63, H3C11, COX6C, UBIAD1,
MRPL13, RELA, DCTN1, TFB1M, CCP110, FKBPL, RRAGC, SSBP1, DDX28, NDUFB5, TSFM, CMIP, ATXN10, CKS2, ZFP36L1, KRTAP9-6, PFDN4, CCDC51, SLIRP, MTG1, MRPL58, MRPS27, VPS16, YAP1, IBA57,
KMT2D, RPUSD3, GTPBP8, DOLK, FRG2C, MRPS25, MRPL12, H2BC3, RTN4IP1, PKN2, ICE2, PRPF39, MIOS, NCOA4, PPA2, PCNX3, CHD8, MCMBP, CYC1, LENG1, SCNM1, CARS2, MRM2, CNN2, C18ORF21,
SMARCA4, LEMD2, UBE2S, HUS1, LRRC37A3, TYRO3, OR1E2, MRPS31, BOLA3, RARS2, EAF1, CFDP1, PIK3CA, COX5B, MRPL28, ZNF322, WARS2, SSBP3, NDUFC1, EIF5AL1, YBEY, MARK2, CUL2, TSEN34, DHX30,
PRDM10, PITRM1, AIFM1, NDUFS2, MRPS26, WDR4, RCOR2, SNAI2, QRSL1, NOA1, MRPS33, KLF17, GTF3C6, NDUFV2, INTS14, CEP55, NDUFA6, ZNF468, MRPS35, C9orf78, NDUFB6, TUBD1, COA6, NDUFA8, ISCA1,
GFM2, SCYL1, BIRC2, PRORP, MARCHF5, ABHD17A, NDUFAF5, VPS4A, LENG8, MRPL15, ARPC2, PTCD1, ALG10B, NDUFA13, NDUFA1, SDHAF2, GOLGA8M, UQCR11, POLR1G, TBL1XR1, MRPL48, ATP23, PSTK, SCAF1, DNAJC19,
MRPS2, EHMT2, TWNK, CDIN1, NSMCE2, CEPT1, GGTLC1, NUP35, RASGRP2, RAB6A, POT1, GOT2, C1QBP, PYURF, MRPL14, FASTKD5, DARS2, NDUFS1, SMAD7, COA5, DLD, PARS2, GOLGA8R, RNF123, POLR3D,
RCC1L, COX4I1, MRPL17, ARHGEF7, INS, GLRX5, MRPS18B, IER3IP1, KDM8, NUP58, MRPL46, MTRF1L, ARID2, MRPL16, VPS52, CTC1, GJA3, SHLD2, C19orf25, COQ7, FARS2, CXXC1, GTPBP10, PNISR, RTTN,
ATP5MG, MRE11, GRSF1, SPATA31A7, AURKAIP1, TRNAU1AP, GPI, UFC1, ITGB1, PTPN20, CTDNEP1, NDUFA10, MTIF2, COX6B1, MRPL40, NSMCE1, TEN1, PAXIP1, MRPL22, NSUN4, TRMT6, NDUFA9, AQP7, ADAT3, TRIT1,
DOLPP1, RPP25L, MRPL51, NME6, TAF1D, GATB, TXNRD1, METTL17, DPH1, PNKP, MRPL50, GOLT1B, STN1, UBA5, NFU1, POLG2, RMND1, NDUFS7, IGLON5, E2F3, TEFM, CCDC12, GADD45GIP1, GOLGA8N, ZNF479,
TUBE1, VPS45, GUCA2A, ANKRD49, ZNF236, FOXO3, DLST, MRPS17, WWTR1, METTL1, PRKRIP1, TIPARP, MTERF3, NDUFAF4, CPAP, MIPEP, VTI1B, MRM3, HSD17B10, NDUFAF7, FIS1, UBE2V1, CDK6, AGAP9, MRPS6,
HEMK2, VEZT, PCNT, LCE1B, MTFMT, UBE3D, UFM1, PDE12, SLC25A19, MPHOSPH6, NACA2, MED7, NDUFAF3, ATP5ME, TRMT10A, TEDC1, SAMD4B, TRMT10C, AARS2, RNF40, UQCRB, BTAF1, SLC2A1, ALG8, TUBB4B,
ECSIT, MRPL23, LAMTOR4, MRPL20, CDC25B, MRPL24, MRPL54, COXFA4, GLUL, STARD7, NDUFA2, EIF5B, UFL1, MRPS28, TMEM167A, PRRC2A, BCS1L, G6PD, OLA1, POTEF, JMJD6, IKBKG, KIF22, ELOF1, TPRKB,
ZNF273, NDUFB2, GFM1, SPNS1, PRUNE1, RPUSD4, STAG2, FOXRED1, LGALS9, LIAS, MRPS15, IMMT, SEPSECS, ENO1, ATP5PF, EARS2, NR2C2AP, UQCRQ, SIGLEC11, AASDHPPT, PC, TUFM, POLG, OST4, MRPL47,
ZNHIT1, MRPL18, SLC25A38, TEDC2, TRAF2, WASHC2C, ORC3, RGPD4, ERBB3, MRPL44, USE1, COX10, MRPS9, LARS2, NUTM2A, COA3, MRPL19, NDUFB4, COX11, CTAGE9, HIGD2A, RRAGA, YME1L1, CBLL1, CAND1,
SPATA31A3, SLC25A26, YEATS2, CDC42SE1, KRTAP5-3, MRPS7, HARS2, MRPL3, THAP12, NDUFB8, OR4D9, PET100, TAF13, UTP14A, ERBB2, ZC3H13, COX14, USP18, TGIF1
